Fetal intraventricular hemorrhage
Homo sapiens, Human Phenotype Ontology gene annotations

A type of fetal intracranial hemorrhage with bleeding into the ventricular system of the brain.

Identifier: HP:0034210
Parent terms: is a Fetal intracranial hemorrhage

Genes with this phenotype in their diseases (1):
- DHPS (deoxyhypusine synthase): neurodevelopmental disorder with seizures and speech and walking impairment (OMIM:618480, 1/5)
